GO term: negative regulation of actin filament depolymerization
Species: Dictyostelium discoideum
Database: Gene Ontology annotations
Description: Any process that stops, prevents, or reduces the frequency, rate or extent of actin depolymerization.
Identifier: GO:0030835
Synonyms: actin filament stabilization; down regulation of actin filament depolymerization; down-regulation of actin filament depolymerization; downregulation of actin filament depolymerization; negative regulation of actin depolymerization
Parent terms: is a regulation of actin filament depolymerization; is a negative regulation of cytoskeleton organization; is a negative regulation of protein depolymerization; is a negative regulation of supramolecular fiber organization
Regulates: negatively regulates actin filament depolymerization
Child terms with annotated genes: actin filament capping (11)
Aspect: biological process
Evidence codes: IDA direct assay; IMP mutant phenotype

Genes annotated directly (4):
- pirA (component of SCAR regulatory complex): acts upstream of or within, IMP PMID:12956949; IMP PMID:16581519
- corB (WD-40 repeat-containing protein): involved in, IDA PMID:20071332
- cnrN (C2 tensin-type domain-containing protein): acts upstream of or within, IMP PMID:18676953
- dlpA (dynamin like protein): acts upstream of or within, IMP PMID:23679940

Further genes annotated to more specific terms (11):
vilD, vilB, vilA, sevA, gnrC, gnrA, acpA, vilC, gnrB, twfA, acpB
